Compound: PD233845
Species: Homo sapiens
Database: Probes & Drugs

Targets (4):
- HTR6 (5-hydroxytryptamine receptor 6): cellular pActivity 6.28
- MAPT (microtubule associated protein tau): biochemical pActivity 4.95
- RXFP1 (relaxin family peptide receptor 1): biochemical pActivity 4.55
- FTL (ferritin light chain): biochemical pActivity 4.85
